Organism: Mus musculus
Source: Gene Ontology annotations
Aspect: molecular function
Evidence codes: IBA biological aspect of ancestor; IEA electronic annotation; ISO sequence orthology; ISS sequence or structural similarity

Genes annotated directly (1):
- Cckbr: enables, IEA; ISS; IBA; ISO

GO term: gastrin receptor activity
Combining with gastrin and transmitting the signal across the membrane by activating an associated G-protein to initiate a change in cell activity.
Identifier: GO:0015054
Parent terms: is a G protein-coupled peptide receptor activity
